MP:0001218 thin epidermis
Mus musculus, Enrichr library MGI Mammalian Phenotype 2017

Set type: genes associated with a phenotype

Genes (25):
- Pdgfra (platelet derived growth factor receptor, alpha polypeptide)
- Fgf10 (fibroblast growth factor 10)
- Gab1 (growth factor receptor bound protein 2-associated protein 1)
- Ptges3 (prostaglandin E synthase 3)
- Egfr (epidermal growth factor receptor)
- Raf1 (Raf1 proto-oncogene, serine/threonine kinase)
- Bcl11b (B cell leukemia/lymphoma 11B)
- Igf1r (insulin-like growth factor I receptor)
- Abca12 (ATP-binding cassette, sub-family A member 12)
- Esr2 (estrogen receptor 2 (beta))
- Nr1h2 (nuclear receptor subfamily 1, group H, member 2)
- Pthlh (parathyroid hormone-like peptide)
- Mapk8 (mitogen-activated protein kinase 8)
- Atr (ataxia telangiectasia and Rad3 related)
- Lgr4 (leucine-rich repeat-containing G protein-coupled receptor 4)
- Mir205 (microRNA 205)
- Fermt1 (fermitin family member 1)
- Runx2 (runt related transcription factor 2)
- Kl (klotho)
- Map3k11 (mitogen-activated protein kinase kinase kinase 11)
- Cd44 (CD44 antigen)
- Sfn (stratifin)
- Jup (junction plakoglobin)
- Dgat2 (diacylglycerol O-acyltransferase 2)
- Porcn (porcupine O-acyltransferase)
